enteric nervous system development
Danio rerio, ZFIN single-gene phenotypes, by affected structure or process

The process whose specific outcome is the progression of the enteric nervous system over time, from its formation to the mature structure. The enteric nervous system is composed of two ganglionated neural plexuses in the gut wall which form one of the three major divisions of the autonomic nervous system. The enteric nervous system innervates the gastrointestinal tract, the pancreas, and the gallbladder. It contains sensory neurons, interneurons, and motor neurons. Thus the circuitry can autonomously sense the tension and the chemical environment in the gut and regulate blood vessel tone, motility, secretions, and fluid transport. The system is itself governed by the central nervous system and receives both parasympathetic and sympathetic innervation.

Identifier: GO:0048484
Parent terms: is a system development; is a animal gross anatomical part developmental process; part of autonomic nervous system development
Aspect: biological process

Genes whose perturbation gives this phenotype (11):
- arl6ip1 (ARL6 interacting reticulophagy regulator 1): (disrupted) AB + MO1-arl6ip1 + MO4-tp53 ZDB-PUB-120326-14; (disrupted) AB + MO1-arl6ip1 ZDB-PUB-120326-14
- ascl1a (achaete-scute family bHLH transcription factor 1a): (decreased process quality) ascl1a<t25215/t25215> ZDB-PUB-130207-8
- bmp5 (bone morphogenetic protein 5): (decreased process quality) bmp5<wmr2/+>; em2Tg ZDB-PUB-240923-2; (decreased process quality) bmp5<wmr2/wmr2>; em2Tg ZDB-PUB-240923-2; (decreased process quality) em2Tg + CRISPR4-bmp5 ZDB-PUB-240923-2
- elp1 (elongator acetyltransferase complex subunit 1): (disrupted) WT + MO2-elp1 ZDB-PUB-150227-6; (disrupted) WT + MO1-elp1 ZDB-PUB-150227-6
- hand2 (heart and neural crest derivatives expressed 2): (disrupted) WT + MO2-hand2 ZDB-PUB-080429-9
- kifbp (kinesin family binding protein): (disrupted) kifbp<st23/st23> ZDB-PUB-080209-11
- med24 (mediator complex subunit 24): (disrupted) med24<w24/w24> ZDB-PUB-151222-17; (disrupted) em2Tg + MO1-med24 ZDB-PUB-140930-5
- oprd1b (opioid receptor, delta 1b): (process quality) em2Tg + CRISPR1-oprd1b ZDB-PUB-240530-4
- oprl1 (opiate receptor-like 1): (process quality) em2Tg + CRISPR1-oprl1 ZDB-PUB-240530-4
- pax3a (paired box 3a): (disrupted) WT + MO3-pax3a ZDB-PUB-080422-3
- ret (ret proto-oncogene receptor tyrosine kinase): (disrupted) WT + MO2-ret ZDB-PUB-080622-24; (process quality) ret<hu2846/+>; nksagff234aGt; nkuasgfp1aTg ZDB-PUB-161203-14
